GO term: smooth muscle cell-matrix adhesion
Species: Mus musculus
Database: Gene Ontology annotations
Description: The binding of a smooth muscle cell to the extracellular matrix via adhesion molecules.
Identifier: GO:0061302
Parent terms: is a cell-matrix adhesion
Aspect: biological process
Evidence codes: IEA electronic annotation; IMP mutant phenotype; ISO sequence orthology

Genes annotated directly (2):
- Ddr1 (discoidin domain receptor family, member 1): involved in, IMP PMID:12065315; IEA; ISO
- Vtn (vitronectin): involved in, IEA; ISO
